GO term: traversing start control point of mitotic cell cycle
Species: Xenopus tropicalis
Database: Gene Ontology annotations
Description: A cell cycle process by which a cell commits to entering S phase via a positive feedback mechanism between the regulation of transcription and G1 CDK activity.
Identifier: GO:0007089
Parent terms: is a positive regulation of G1/S transition of mitotic cell cycle
Aspect: biological process
Evidence codes: IBA biological aspect of ancestor

Genes annotated directly (1):
- mtbp (MDM2 binding protein): involved in, IBA
